Organism: Drosophila melanogaster
Source: FlyBase gene groups

Unclassified non-nmda ionotropic glutamate receptors (IGLUR-NON-U) (7):
- CG11155 (uncharacterized protein)
- clumsy (clumsy)
- Ekar (Eye-enriched kainate receptor)
- GluRIA (Glutamate receptor IA)
- GluRIB (Glutamate receptor IB)
- Grik (grik)
- KaiR1D

Non-nmda ionotropic glutamate receptors - glurii neuromuscular junction-subtype (GLURII) (5):
GluRIIA, GluRIIB, GluRIIC, GluRIID, GluRIIE

Nmda ionotropic glutamate receptors (IGLUR-NMDA) (2):
- Nmdar1 (NMDA receptor 1)
- Nmdar2 (NMDA receptor 2)

Gene group: Ionotropic glutamate receptors (IGLUR)
Identifier: FBgg0000176
Parent terms: subgroup of Ionotropic glutamate receptor superfamily (IGLURS)
Child terms with annotated genes: Unclassified non-nmda ionotropic glutamate receptors (IGLUR-NON-U) (7); Non-nmda ionotropic glutamate receptors - glurii neuromuscular junction-subtype (GLURII) (5); Nmda ionotropic glutamate receptors (IGLUR-NMDA) (2)
